Organism: Homo sapiens
Source: DSigDB
Evidence: Therapeutic Target Database

Inhibitor (4):
- CA4 (carbonic anhydrase 4)
- CA12 (carbonic anhydrase 12)
- CA6 (carbonic anhydrase 6)
- CA14 (carbonic anhydrase 14)

Compound: 5-Amino-1,3,4-thiadiazole-2-sulfonamide
